DNA-directed RNA polymerase activity
Danio rerio, ZFIN single-gene phenotypes, by affected structure or process

Catalysis of the reaction: nucleoside triphosphate + RNA(n) = diphosphate + RNA(n+1). Utilizes a DNA template, i.e. the catalysis of DNA-template-directed extension of the 3'-end of an RNA strand by one nucleotide at a time. Can initiate a chain 'de novo'.

Identifier: GO:0003899
Parent terms: is a 5'-3' RNA polymerase activity
Aspect: molecular function

Genes whose perturbation gives this phenotype (1):
- polr1b (RNA polymerase I subunit B): (disrupted) AB + MO1-polr1b ZDB-PUB-191029-1
